# MP_DECREASED_PALATINE_BONE_HORIZONTAL_PLATE_SIZE

Organism: Mus musculus
Source: MSigDB 2026.2.Mm, Mammalian Phenotype Ontology

reduced size of the bony plate of the palatine bone that normally fuses with maxillary shelf to form secondary (hard) palate

Members (11):
Mn1, Wdr19, Schip1, Zfp950, Sgpl1, Rspo2, Tbx22, Csrnp1, Eya1, Arid5b, Tiparp

Exact source: MP:0009895
